Organism: Mus musculus
Source: miEAA, miRTarBase mature

microRNAs (2):
mmu-miR-190a-5p mmu-miR-26a-5p

microRNA set: Maml2
